Organism: Mus musculus
Source: DIANA-TarBase v9

Targets supported by HITS-CLIP (4):
Bysl, Glyr1, H3f3b, Ubr5

microRNA: mmu-miR-12195-5p
